3'-5'-RNA exonuclease activity
Rattus norvegicus, Gene Ontology annotations

Catalysis of the sequential cleavage of mononucleotides from a free 3' terminus of an RNA molecule.

Identifier: GO:0000175
Synonyms: 3'-5' exoribonuclease activity; 3'-5'-exoribonuclease activity
Parent terms: is a 3'-5' exonuclease activity; is a RNA exonuclease activity, producing 5'-phosphomonoesters
Child terms with annotated genes: poly(A)-specific ribonuclease activity (13); exoribonuclease II activity (3); poly(U)-specific exoribonuclease activity, producing 3' uridine cyclic phosphate ends (1)
Aspect: molecular function
Evidence codes: IBA biological aspect of ancestor; IEA electronic annotation; ISO sequence orthology; ISS sequence or structural similarity

Genes annotated directly (21):
- Cnot7 (CCR4-NOT transcription complex, subunit 7): enables, ISO
- Cnot8 (CCR4-NOT transcription complex, subunit 8): enables, ISO
- Dis3l (DIS3-like exosome 3'-5' exoribonuclease): enables, ISS; IBA; IEA; ISO
- Dis3l2 (DIS3-like 3'-5' exoribonuclease 2): enables, IEA; IBA; ISO
- Eri1 (exoribonuclease 1): enables, IEA; IBA
- Eri2 (ERI1 exoribonuclease family member 2): enables, IEA; IBA
- Eri3 (ERI1 exoribonuclease family member 3): enables, IEA; IBA
- Exosc10 (exosome component 10): enables, IEA; IBA; ISO
- Isg20 (interferon stimulated exonuclease gene 20): enables, IEA; ISO
- Isg20l1 (interferon stimulated exonuclease gene 20 like 1): enables, IEA
- Isg20l2 (interferon stimulated exonuclease gene 20-like 2): enables, IEA
- Isg20l3 (interferon stimulated exonuclease gene 20 like 3): enables, IEA
- Myg1 (MYG1 exonuclease): enables, IEA; ISO
- Pan2 (poly(A) specific ribonuclease subunit PAN2): enables, ISS; ISO
- Parn (poly(A)-specific ribonuclease): enables, IBA
- Pde12 (phosphodiesterase 12): enables, ISO
- Pnldc1 (PARN like ribonuclease domain containing exonuclease 1): enables, IBA
- Polrmt (RNA polymerase mitochondrial): enables, IEA; ISO
- Rexo2 (RNA exonuclease 2): enables, IEA; IBA; ISO
- Supv3l1 (Suv3 like RNA helicase): contributes to, IEA; ISO
- Usb1 (U6 snRNA biogenesis phosphodiesterase 1): enables, ISS; IEA; ISO

Genes annotated directly: enables, IBA; IEA; ISO (4):
Toe1, Exd2, Pnpt1, Dis3

Further genes annotated to more specific terms (7):
- Cnot6 (CCR4-NOT transcription complex, subunit 6)
- Helz2 (helicase with zinc finger 2)
- Pan3 (poly(A) specific ribonuclease subunit PAN3)
- Noct (nocturnin)
- Cnot2 (CCR4-NOT transcription complex, subunit 2)
- Cnot1 (CCR4-NOT transcription complex, subunit 1)
- Cnot6l (CCR4-NOT transcription complex, subunit 6-like)
